GO term: protein localization to extracellular region
Species: Dictyostelium discoideum
Database: Gene Ontology annotations
Description: Any process in which a protein is transported from one specific location in the extracellular region to another, or maintained in a specific extracellular location.
Identifier: GO:0071692
Synonyms: protein localisation in extracellular region; protein localization in extracellular region
Parent terms: is a macromolecule localization
Child terms with annotated genes: protein secretion (19); protein localization to spore cell wall (1)
Aspect: biological process
Evidence codes: IMP mutant phenotype

Genes annotated directly (8):
- apm3 (clathrin-adaptor medium chain AP-3): involved in, IMP (has input ctnA; has input cadA) PMID:38986731
- atg1 (ULK family protein kinase): involved in, IMP (has input ctnA) PMID:38986731
- atg5 (autophagy protein 5): involved in, IMP (has input ctnA) PMID:38986731
- atg9 (autophagy protein 9): involved in, IMP (has input ctnA; has input cadA) PMID:38986731
- DDB_G0291275 (hypothetical protein): involved in, IMP (has input ctnA; has input cadA) PMID:38986731
- DDB_G0292878 (hypothetical protein): involved in, IMP (has input ctnA; has input cadA) PMID:38986731
- lvsB (BEACH domain-containing protein): involved in, IMP (has input ctnA) PMID:38986731
- sort1 (PDZ domain-containing protein): involved in, IMP (has input ctnA) PMID:38986731

Further genes annotated to more specific terms (17):
- aarA (hypothetical protein)
- alrA (aldehyde reductase)
- cln5 (hypothetical protein)
- DDB_G0272746 (hypothetical protein)
- DDB_G0276319 (hypothetical protein)
- DDB_G0283855 (hypothetical protein)
- DDB_G0286703 (hypothetical protein)
- grpA (golgi reassembly stacking protein)
- nsfA (N-ethylmaleimide-sensitive fusion protein)
- phg1a (TM9 protein A)
- phg1b (TM9 protein B)
- pldG (glycosylphosphatidylinositol phospholipase D)
- proA (profilin I)
- proB (profilin II)
- pspB (prespore protein)
- tmem167 (TMEM167 family protein)
- vinA (vinculin A)
